Disease: combined oxidative phosphorylation deficiency 17
Species: Mus musculus
Database: Alliance of Genome Resources disease annotations
Description: A combined oxidative phosphorylation deficiency characterized by onset in the first years of life of severe hypertrophic cardiomyopathy that has material basis in homozygous or compound heterozygous mutation in the ELAC2 gene on chromosome 17p12.
Identifier: DOID:0111496
Synonyms: COMBINED OXIDATIVE PHOSPHORYLATION DEFECT TYPE 17; COXPD17
Parent terms: is a autosomal recessive disease; is a combined oxidative phosphorylation deficiency
Evidence codes: IEA electronic annotation

Associated genes (1):
- Elac2 (elaC ribonuclease Z 2): implicated via orthology, IEA based on ELAC2 (Hsa), RNaseZ (Dme)
